Disease: Charcot-Marie-Tooth disease type 2KK
Species: Homo sapiens
Database: Rat Genome Database disease ontology annotations
Description: A Charcot-Marie-Tooth disease type 2 characterized by motor nerves in the lower limbs, leading to gait difficulties with foot drop, increased falls, muscle atrophy of the lower limbs, and areflexia that has material basis in homozygous mutation in the ARHGAP19 gene on chromosome 10q24.
Identifier: DOID:0061251
Synonyms: Charcot-Marie-Tooth disease, axonal, type 2KK; CMT2KK
Parent terms: is a Charcot-Marie-Tooth disease type 2; is a autosomal recessive disease
Evidence codes: IAGP association of genotype and phenotype

Genes annotated directly (1):
- ARHGAP19 (Rho GTPase activating protein 19): IAGP from OMIM
